# 17119124-Table1

Organism: Homo sapiens
Source: Harmonizome dataset GeneSigDB Published Gene Signatures
Set type: PubMedID
Association: gene-PubMedID associations by PubMedID of publication reporting gene signature
Measurement: association by data aggregation

Genes (23):
CYP39A1 ADAMTS5 SMARCA1 SLC39A10 MBL2 AKTIP MATN2 FRMD4B EPHX1 ADGRL2 CAVIN2 ADD3 SORD CHD3 ADAMTS1 PMP22 ARHGAP18 SAP30 ARMCX3 TEF SEMA3A ACADM SCEL

Study: PMID:17119124
Link: http://genesigdb.org/genesigdb/signaturedetail.jsp?signatureId=17119124-Table1
